# obstructive hydrocephalus

Organism: Xenopus tropicalis
Source: Alliance of Genome Resources disease annotations
Evidence codes: IEA electronic annotation

A hydrocephalus characterized by cerebrospinal fluid obstruction in the ventricular system.

Associated genes (1):
- myo9a (myosin 9a): implicated via orthology, IEA based on Myo9a (Mmu)

Identifier: DOID:14159
Synonyms: non-communicating hydrocephalus; noncommunicating hydrocephalus
Parent terms: is a hydrocephalus
